GO term: potassium:proton antiporter activity
Species: Arabidopsis thaliana
Database: Gene Ontology annotations
Description: Enables the transfer of a solute or solutes from one side of a membrane to the other according to the reaction: K+(in) + H+(out) = K+(out) + H+(in).
Identifier: GO:0015386
Synonyms: potassium:hydrogen antiporter activity
Parent terms: is a solute:potassium antiporter activity; is a metal cation:proton antiporter activity
Aspect: molecular function
Evidence codes: EXP inferred from experiment; IBA biological aspect of ancestor; IDA direct assay; IEA electronic annotation; IMP mutant phenotype; ISS sequence or structural similarity; NAS non-traceable author statement

Genes annotated directly (12):
- AT4G31040 (CemA-like proton extrusion protein-like protein): enables, IDA PMID:31665522; IBA
- cemA (envelope membrane protein): enables, IDA PMID:31665522; IBA
- KEA1 (K+ efflux antiporter 1): enables, EXP PMID:24278440; EXP PMID:31296940; IDA (occurs in chloroplast inner membrane) PMID:33111995; IMP (occurs in chloroplast inner membrane) PMID:33111995; 2 more
- KEA2 (K+ efflux antiporter 2): enables, IDA PMID:22551943; IMP PMID:22551943; EXP PMID:24278440; EXP PMID:31296940; 4 more
- KEA3 (K+ efflux antiporter 3): enables, NAS PMID:11500563; EXP PMID:24278440; EXP PMID:31296940; IBA
- KEA4 (K+ efflux antiporter 4): enables, NAS PMID:11500563; EXP PMID:24278440; EXP PMID:30309966; EXP PMID:31296940; 1 more
- KEA5 (K+ efflux antiporter 5): enables, NAS PMID:11500563; EXP PMID:24278440; EXP PMID:30309966; EXP PMID:31296940; 1 more
- KEA6 (K+ efflux antiporter 6): enables, NAS PMID:11500563; EXP PMID:24278440; EXP PMID:30309966; EXP PMID:31296940; 1 more
- NHX1 (Na+/H+ exchanger 1): enables, EXP PMID:11707435; IBA
- NHX2 (sodium hydrogen exchanger 2): enables, EXP PMID:12047628; IDA PMID:22438021; IBA
- NRT1.5 (nitrate transporter 1.5): enables, IDA PMID:28739644
- SOS1 (sodium proton exchanger, putative (NHX7) (SOS1)): enables, EXP PMID:12239394; IBA

Genes annotated directly: enables, ISS; IBA (5):
NHX8, NHX5, NHX6, NHX3, NHX4
